Organism: Homo sapiens
Source: Harmonizome dataset DISEASES Text-mining Gene-Disease Association Evidence Scores
Set type: disease
Association: gene-disease associations from automated text-mining of biomedical literature
Measurement: association by text-mining

Genes (88):
- AGXT (alanine--glyoxylate aminotransferase)
- GRHPR (glyoxylate and hydroxypyruvate reductase)
- HAO2 (hydroxyacid oxidase 2)
- HAO1 (hydroxyacid oxidase 1)
- SLC26A1 (solute carrier family 26 member 1)
- SLC26A6 (solute carrier family 26 member 6)
- HOGA1 (4-hydroxy-2-oxoglutarate aldolase 1)
- GPI (glucose-6-phosphate isomerase)
- SLC13A1 (solute carrier family 13 member 1)
- PRODH (proline dehydrogenase 1)
- SPP1 (secreted phosphoprotein 1)
- SLC26A10P (solute carrier family 26 member 10, pseudogene)
- AMBP (alpha-1-microglobulin/bikunin precursor)
- CDC37L1 (cell division cycle 37 like 1, HSP90 cochaperone)
- ITIH4 (inter-alpha-trypsin inhibitor heavy chain 4)
- CLCN5 (Cl-/H+ antiporter 5)
- CAT (catalase)
- EDA (ectodysplasin A)
- H1-5 (H1.5 linker histone, cluster member)
- ARHGEF12 (Rho guanine nucleotide exchange factor 12)
- PTH (parathyroid hormone)
- SOS2 (SOS Ras/Rho guanine nucleotide exchange factor 2)
- SLC26A11 (solute carrier family 26 member 11)
- SOD2 (superoxide dismutase 2)
- PEX5 (peroxisomal biogenesis factor 5)
- SLC34A3 (solute carrier family 34 member 3)
- MGAM (maltase-glucoamylase)
- SLC26A7 (solute carrier family 26 member 7)
- TPT1 (tumor protein, translationally-controlled 1)
- APRT (adenine phosphoribosyltransferase)
- FETUB (fetuin B)
- ALPG (alkaline phosphatase, germ cell)
- ALPP (alkaline phosphatase, placental)
- ALPL (alkaline phosphatase, biomineralization associated)
- NOX4 (NADPH oxidase 4)
- SLC26A9 (solute carrier family 26 member 9)
- SLC25A20 (solute carrier family 25 member 20)
- UMOD (uromodulin)
- DECR1 (2,4-dienoyl-CoA reductase 1)
- FADS2 (fatty acid desaturase 2)
- GGT1 (gamma-glutamyltransferase 1)
- OAT (ornithine aminotransferase)
- GPX5 (glutathione peroxidase 5)
- GPX4 (glutathione peroxidase 4)
- GPX1 (glutathione peroxidase 1)
- TKT (transketolase)
- ADD3 (adducin 3)
- PEX1 (peroxisomal biogenesis factor 1)
- PPA1 (inorganic pyrophosphatase 1)
- ATP6V1B1 (ATPase H+ transporting V1 subunit B1)
- SLC34A1 (solute carrier family 34 member 1)
- MGP (matrix Gla protein)
- HSPA8 (heat shock protein family A (Hsp70) member 8)
- PSAT1 (phosphoserine aminotransferase 1)
- CNR2 (cannabinoid receptor 2)
- ALB (albumin)
- RAP1A (RAP1A, member of RAS oncogene family)
- SLC7A9 (solute carrier family 7 member 9)
- GUSB (glucuronidase beta)
- CS (citrate synthase)
- ADH5 (alcohol dehydrogenase 5 (class III), chi polypeptide)
- GSR (glutathione-disulfide reductase)
- CCL2 (C-C motif chemokine ligand 2)
- SLC26A2 (solute carrier family 26 member 2)
- PPARGC1B (PPARG coactivator 1 beta)
- ARHGEF16 (Rho guanine nucleotide exchange factor 16)
- GSTA3 (glutathione S-transferase alpha 3)
- GSTA2 (glutathione S-transferase alpha 2)
- GSTA4 (glutathione S-transferase alpha 4)
- GSTA1 (glutathione S-transferase alpha 1)
- BTNL2 (butyrophilin like 2)
- GBE1 (1,4-alpha-glucan branching enzyme 1)
- G6PD (glucose-6-phosphate dehydrogenase)
- SLC26A3 (solute carrier family 26 member 3)
- TGFB1 (transforming growth factor beta 1)
- GLB1 (galactosidase beta 1)
- CLCNKB (chloride voltage-gated channel Kb)
- CD44 (CD44 molecule (IN blood group))
- OCRL (OCRL inositol polyphosphate-5-phosphatase)
- SS18 (SS18 subunit of BAF chromatin remodeling complex)
- EMP1 (epithelial membrane protein 1)
- TOX (thymocyte selection associated high mobility group box)
- TSPO (translocator protein)
- CSF1 (colony stimulating factor 1)
- SLC3A1 (solute carrier family 3 member 1)
- AMELY (amelogenin Y-linked)
- XDH (xanthine dehydrogenase)
- TNFSF13B (TNF superfamily member 13b)

Set: primary hyperoxaluria
OMIM mapping confirmed by DO. [SN]. (Human Disease Ontology, DOID_2977)
